# fructokinase activity

Organism: Danio rerio
Source: Gene Ontology annotations
Aspect: molecular function
Evidence codes: IBA biological aspect of ancestor

Catalysis of the reaction: ATP + D-fructose = ADP + D-fructose 6-phosphate.

Genes annotated directly (2):
- gck (glucokinase (hexokinase 4)): enables, IBA
- hkdc1 (hexokinase domain containing 1): enables, IBA

Identifier: GO:0008865
Parent terms: is a hexokinase activity
